branching involved in blood vessel morphogenesis
Canis lupus familiaris, Gene Ontology annotations

The process of coordinated growth and sprouting of blood vessels giving rise to the organized vascular system.

Identifier: GO:0001569
Parent terms: is a branching morphogenesis of an epithelial tube; part of angiogenesis
Aspect: biological process
Evidence codes: IBA biological aspect of ancestor; IEA electronic annotation

Genes annotated directly (1):
- NRARP (NOTCH regulated ankyrin repeat protein): involved in, IBA

Genes annotated directly: involved in, IEA (7):
EDNRA, DLL4, ENG, SFRP2, SEMA3E, GDF2, COL4A1
